Disease: Short Rib-Polydactyly Syndrome
Species: Homo sapiens
Database: DisGeNET, all sources
UMLS: C0036996
Class: Disease or Syndrome

Score 0.3 or more (13):
- NEK1 (NIMA related kinase 1)
- WDR35 (WD repeat domain 35)
- IFT52 (intraflagellar transport 52)
- KIAA0586 (KIAA0586)
- DYNC2H1 (dynein cytoplasmic 2 heavy chain 1)
- DYNC2I2 (dynein 2 intermediate chain 2)
- DYNC2LI1 (dynein cytoplasmic 2 light intermediate chain 1)
- DYNC2I1 (dynein 2 intermediate chain 1)
- DYNLT2B (dynein light chain Tctex-type 2B)
- IFT140 (intraflagellar transport 140)
- IFT172 (intraflagellar transport 172)
- TTC21B (tetratricopeptide repeat domain 21B)
- CEP120 (centrosomal protein 120)

Score 0.1 to 0.3 (4):
CILK1, INTU, FLVCR1, IFT43

Score below 0.1, mostly text-mined (4):
- IFT80 (intraflagellar transport 80)
- TCTN3 (tectonic family member 3)
- PPP1R2C (PPP1R2 family member C)
- UCN2 (urocortin 2)
